Transcription factor: CEBPA (CCAAT enhancer binding protein alpha) (part 1 of 8)
Species: Homo sapiens
Database: UniBind robust binding sites
Method: ChIP-seq peaks with a well-placed motif match, within 1000 bases of a transcription start site; from most of the collection's experiments

Genes with a site, most supported first (18633):
SNX27, AL355303.1, APBB1IP, FAM111A, AC005280.2, ENSG00000285006, ENSG00000289992, Y_RNA, ZNF221, ENSG00000288932, TANK, ENSG00000224467, TRPM2, KIAA0930, IL1RAP, ARHGAP24, LOC105377366, NDUFS4, ENSG00000290062, GFOD1, NCOA7, ENSG00000290029, ZC3HAV1, ENSG00000290028, PCAT2,
AGTRAP, ENSG00000235084, ENSG00000237301, UBR4, PAFAH2, FGR, STK40, MRPS15, PGM1, MIER1, TMED5, CCDC18, RPRD2, ADAMTSL4, MIR4257, CDC42SE1, IL6R, ADAR, GON4L, MDM4, LNCATV, FAM107B, RSU1, LOC105376435, PDSS1,
SELENOOLP, ENSG00000279212, CUL2, HNRNPF, ENSG00000289592, ELOVL3, PSMA1, ENSG00000256206, ENSG00000289990, BEST1, RASGRP2, ANKRD13D, KCNE3, ANKRD42, AC087239.1, ENSG00000289928, ENSG00000273015, PRR13, ENSG00000257379, ATP5MC2, TMBIM4, ENSG00000228144, HAL, ENSG00000257878, ENSG00000176124,
MDP1, ENSG00000260669, PCNX4, PCNX4-DT, LINC03033, LINC01303, AL356017.1, AL118558.3, ENSG00000289482, AC007950.2, MPG, ENSG00000260498, RHOT1, RFFL, BRCA1, NBR2, CUEDC1, MIB1, ENSG00000279629, NARS1, MIR7850, ENSG00000267174, LIN37, ZNF575, NRXN1,
DGUOK, RNF149, MIR5696, IL1RN, DBI, C2orf76, LINC01960, NFE2L2, AC079305.1, ASNSD1, ASDURF, ENSG00000286165, XRCC5, ZCCHC3, RRBP1, HM13-AS1, RBM39, ENSG00000289872, SLPI, DDX27, RUNX1-AS1, AC090953.2, AC096920.1, GBE1, ST3GAL6,
RPL24, ENSG00000244119, RNA5SP146, AC092944.1, ALG3, EEF1AKMT4, EEF1AKMT4-ECE2, SMIM14, SMIM14-DT, CXCL2, ENSG00000289241, HSD17B11, RPL34, RPL34-DT, IRF2, IRF2-DT, AC099343.4, LARP1, LOC105377730, ENSG00000289170, ENSG00000288860, LOC105374988, ABT1, MTO1, LINC02518,
CLDN12, ENSG00000273299, CHILL1, ADAM28, CFAP418, TRPM6, TBL1X, ACAP3, PUSL1, NADK, ENSG00000227589, GPR153, CASP9, E2F2, INPP5B, NRDC, TXNDC12, BTF3L4, ORC1, PRPF38A, CDCP2, SLC35D1, CTH, CDC7, CSDE1,
PHGDH, VPS45, ENSG00000285184, ARNT, MLLT11, PSMB4, SYT11, SOAT1, TMEM9, KLHL12, REN, ATF3, TLR5, COX20, BX323046.2, ARHGAP21, ENSG00000230555, CISD1, ENSG00000289834, CAMK2G, PPIF, SFTPD, PTEN, FAS, SLC25A28,
ENSG00000260475, SLF2, AL138762.1, AL160290.1, NUP98, PGAP2, PRRG4, HIPK3, PEX16, FNBP4, NXF1, MARK2, ZNHIT2, AP003068.3, ENSG00000278952, NEAT1, MALAT1, ALDH3B1, ENSG00000255606, CLPB, PCF11, CTSC, LOC101929174, CASP4, ALKBH8,
RBM7, C11orf71, ENSG00000255663, HMBS, AP000926.2, ZBTB44, ZBTB44-DT, TNFRSF1A, LTBR, OLR1, ETV6, SLC38A1, RAPGEF3, SLC16A7, CAPS2, AC010205.1, CHPT1, DRAM1, COQ5, EEF1AKMT1, ENSG00000170919, DLEU2, TNFSF13B, ARHGEF7, PIP4P1,
PNP, NFKBIA, MIA2, ENSG00000214900, RDH11, MIDEAS, SLC25A29, BMF, KNL1, CHAC1, SHC4, EID1, RSL24D1, SLTM, AC087612.1, SMAD6, CLN6, SKIC8, AC090607.5, E4F1, LINC00921, ENSG00000290183, LOC124903658, SEPHS2, SIAH1,
HERPUD1, ACD, PARD6A, COTL1, ANKRD11, PFN1, EIF4A1, ENSG00000264772, CD68, RPL26, ENSG00000263809, ENSG00000288750, GAS7, MFAP4, SPECC1, AC138207.4, RPL23, SNORA21, THRA, EIF1, STAT3, PLEKHH3, HDAC5, CCDC47, DDX42,
RAB37, TGIF1, ESCO1, SERPINB8, LOC105372165, AC021594.2, NDUFS7, TIMM13, TRAPPC5, TIMM44, AC010336.8, RAB3D, TMEM205, CCDC159, LOC124904642, BRD4, BST2, BISPR, PLEKHG2, BLVRB, DMAC2, GYS1, RUVBL2, RPL13A, LINC01376,
MIR4757, YPEL5, PREPL, CAMKMT, ATP6V1E2, RHOQ, LOC105369167, GMCL1, PCBP1-AS1, AC022210.2, CHCHD5, RNU4ATAC, ENSG00000265451, AC074286.1, RBM45, NUP35, COQ10B, IDH1, IDH1-AS1, UBE2F, UBE2F-SCLY, HDLBP, SEPTIN2, GZF1, EIF2S2,
TNNC2, SNX21, AURKA, CSTF1, ENSG00000268858, TPD52L2, ENSG00000290226, ABCG1, XBP1, APOL6, PMM1, SETD5, ATG7, HDAC11, HDAC11-AS1, AZI2, AC099541.1, LZTFL1, AC099782.2, CAMP, ARIH2, ARIH2OS, POC1A, NISCH, RAB7A,
MBD4, IFT122, ANAPC13, CEP63, ENSG00000288700, RNF7, ENSG00000285558, MBNL1, PHC3, KLHL24, LINC02026, ABLIM2, ENSG00000290015, SLC2A9-AS1, MED28, MED28-DT, ENSG00000279386, COX18, CCNG2, SMARCAD1, SMARCAD1-DT, SLC9B1, ALPK1, METTL14, METTL14-DT,
JADE1, SCLT1, C4orf33, TRIM2, ENSG00000288637, ETFDH, C4orf46, TRAPPC11, RWDD4, AC084871.1, MRPS30, MRPS30-DT, ZBED3, ZBED3-AS1, PDE8B, GGCTP1, CHD1, LOC100289230, ENSG00000272523, ENSG00000289260, ETF1, ENSG00000289155, SPRY4, LINC01844, NR3C1,
ATOX1, G3BP1, LOC100652758, ENSG00000279821, PDLIM7, HNRNPH1, CANX, HMGB3P22, H4C4, TREM1, TFEB, GTPBP2, MAD2L1BP, LOC105375070, EEF1A1, SLC17A5, AL138916.1, MTHFD1L, ENSG00000226445, DAGLB, ENSG00000196295, GARS1, HERPUD2, HERPUD2-AS1, MATCAP2,
ANLN, ABHD11, PTPN12, SDHAF3, PDAP1, BUD31, SH2B2, HBP1, ABCF2, ABCF2-H2BK1, ERI1, LONRF1, LOC105375924, RNF19A, KLF10, FBXO32, LOC101927588, NSMCE2, WASHC5, TRIB1, NDRG1, ENSG00000289050, SMARCA2, NFX1, NFIL3,
RAD23B, CNTRL, RC3H2, RABEPK, LINC01503, PRRC2B, RALGDS, CARD9, ENSG00000289701, PHPT1, ENSG00000288873, ENSG00000289959, EIF2S3, OGT, LONRF3, ENSG00000276470, RSRP1, AL031432.3, TMEM222, EPB41, S100PBP, YARS1, NDUFS5, STRIP1, LRIF1,
AL360270.3, BOLA1, H2AC21, POGZ, S100A9, RPS27, ENSG00000287839, AIM2, MAEL, FMO4, TNFSF4, RABGAP1L, RGS18, ENSG00000214796, ENSG00000233626, PYCR2, ENSG00000255835, HNRNPU, BX323046.1, HACD1, SKIDA1, MLLT10, YME1L1, MASTL, MAP3K8,
ENSG00000289874, LOC105378305, SPOCK2, RPS24, GHITM, IFIT1, GOT1, GOT1-DT, PDCD4, ENSG00000203497, ENSG00000288938, MCMBP, ENSG00000289568, NCR3LG1, AC124798.2, COMMD9, CNOT12, AP000781.1, TCN1, AP000769.2, ENSG00000255539, PRCP, DDIAS, CCDC90B, ENSG00000255234,
DCUN1D5, DYNC2H1, ZC3H12C, BHLHE41, AC022509.3, ALG10, LOC100419293, MAP3K12, TARBP2, MYL6, MYL6B-AS1, RNF41, NAB2, STAT6, ARHGAP9, MARS1, DDIT3, LOC128125814, TSPAN31, CPM, AC089983.2, WBP4, TPT1, AL138963.4, AL137060.3,
ENSG00000136315, RNASE2, LTB4R, PNN, PNN-AS1, STON2, RNA5SP390, LOC105370777, TRPM7, LOC128092252, FAM219B, AC105137.2, ISG20, SPATA41, UBE2I, AC120498.9, COQ7, COQ7-DT, LCMT1, LCMT1-AS1, ITGAL, AC027682.4, AARS1, DDX19B, RNF166,
CALCOCO2, DLX4, AC080038.2, MRC2, LOC107985020, MILR1, SLC16A5, NUP85, GRB2, CYGB, AC015802.5, ENGASE, P4HB, MAFG, ENSG00000262001, AP002478.2, AC103987.2, APBA3, MRPL54, CHAF1A, ENSG00000280282, AC092067.1, FFAR3, IGFLR1, SPTBN4,
ENSG00000236807, LOC124900431, TRAPPC6A, BLOC1S3, MYPOP, CCDC9, AC008532.1, FTL, ZNF766, ZNF460, ZNF460-AS1, ZNF548, ENSG00000269533, SLC5A6, ATRAID, AC104695.4, HEATR5B, GPATCH11, RMDN2, MDH1, WDPCP, UGP2, PCBP1, ZNF638, AC062037.3,
TXNDC9, ENSG00000281162, ENSG00000289167, ENSG00000237298, SESTD1, ENSG00000290905, CFLAR, SIGLEC1, XRN2, AL117332.1, CEBPB-AS1, ENSG00000236352, CYP24A1, ADRM1, LINC01671, LINC00528, Z93930.3, NGLY1, ZCWPW2, MLH1, EPM2AIP1, C3orf86P, LINC00877, SENP7, SLC35A5,
ATG3, POLQ, Metazoa_SRP, AC097105.1, CEP70, ENSG00000279320, SLC33A1, ENSG00000284952, LOC105374174, CCNL1, PTX3, NCEH1, AC108667.2, GNB4, RPL29P34, ENSG00000289971, LINC02028, ACOX3, TRMT44, PPARGC1A, PDS5A, UBE2D3, SLC7A11, RAB33B, RAB33B-AS1,
ENSG00000145391, SCOC, CLGN, SH3RF1, AC008875.3, AC008875.1, ANXA2R-AS1, PARP8, PDE4D, CENPH, ENSG00000280187, LUCAT1, HSPA9, PWWP2A, MAML1, MGAT1, GPLD1, H2BC13, ENSG00000217862, PTP4A1, AL135905.1, LOC128125822, SCAT8, PHIP, AL356776.2,
SYNCRIP, WASF1, CDC40, ENSG00000218180, HBS1L, LOC124901405, UTRN, SRP72P2, GPR146, AC006483.2, ENSG00000289109, SUMF2, AUTS2, ENSG00000289059, AC003991.1, AC005050.3, ENSG00000289434, LINC-PINT, STMP1, LOC124900256, ELP3, ERLIN2, LOC102723701, HGSNAT, LYPLA1,
MED30, C9orf72, SPATA31G1, PSAT1, UBQLN1, UBQLN1-AS1, IARS1, ANP32B, AL359710.1, TMEM268, MIR181A2HG, ODF2, ENSG00000196205, SEC16A, ALG13, SLC25A33, ENSG00000231978, CLIC4, AL353622.2, CSF3R, LOC100128362, AL391730.2, TAL1, CDKN2C, FAF1,
LINC01359, AL357078.2, LOC105378831, ABCD3, AL450468.1, RNU6-792P, AL592494.1, ENSG00000235988, H2AC20, H2BC21, HDGF, DUSP23, ENSG00000228917, PRDX6-AS1, PPP1R15B, ENSG00000288934, C4BPA, TRAF3IP3, ENSG00000288738, ANGEL2, CCSAP, LINC01736, ADSS2, ASB13, NUDT5,
ENSG00000237797, DDX21, CCDC186, MIR2110, TRUB1, PHF21A, PATL1, INCENP, AP002793.1, B3GAT3, CATSPERZ, ENSG00000289058, ENSG00000279243, AP000769.6, TALAM1, DHCR7, P4HA3, RNU7-187P, FXYD2, CD9, C1RL-AS1, C1RL, ENSG00000256372, FGD4, TFCP2,
SHMT2, AC137834.2, MBD6, RAB3IP, ENSG00000236333, BTG1, ENSG00000245904, AC084398.2, ZCCHC8, AC127002.2, TMED2, ENSG00000279071, RN7SL741P, ENSG00000276089, MIR759, ENSG00000287018, ENSG00000234168, RAB20, ENSG00000259130, PSMB5, ACTN1, ENSG00000133961, CIPC, ENSG00000259164, CCNK,
SETD3, NSMCE3, ENSG00000273721, ADPGK, HMG20A, PEAK1, ENSG00000288592, ENSG00000279719, AC005632.3, ENSG00000284685, MPHOSPH10P1, ENSG00000279344, ADGRG3, ENSG00000260851, VPS9D1, MNT, PER1, FLOT2, AC024267.6, AATF, RPL19, IGFBP4, SPOP, SMG8, FDXR,
TTC39C, TTC39C-AS1, DTNA, POLI, ENSG00000277324, TXNL1, WDR7, NEDD4L, NFIC, TNFSF14, DHPS, ENSG00000285589, LOC124904643, ENSG00000269243, OCEL1, SUGP2, ARMC6, LINC00662, ZNF230, ZNF230-DT, IRF2BP1, CHMP2A, MPV17, PUS10, PEX13,
ENSG00000273763, MEIS1, FBXO48, MTHFD2, EIF2AK3, RPIA, RALB, DHRS9, PPIG, DLX1, HNRNPA3, AC079305.3, MIR4444-1, MIR4437, ENSG00000289389, ZNF804A, LOC105373780, STAT4-AS1, SIRPB2, PDYN-AS1, DDRGK1, ENSG00000274949, ENSG00000229766, TTLL9, GNAS,
ENSG00000275437, ENSG00000289939, TMEM97P1, CHEK2, HMOX1, SYNGR1, MLC1, EGOT, ENSG00000228242, ENSG00000290044, FLNB, ATXN7, CCDC137P1, FILIP1L, ALDH1L1-AS1, RUVBL1, AC108673.2, TTC14, TTC14-DT, DNAJB11, TBCCD1, LOC102724877, LIAS, RPL9, ENSG00000250815,
GPAT3, TIGD2, PPP3CA, AC004053.1, ENSG00000196951, TARS1, ENSG00000249572, ARL15, ENSG00000288957, PDE4D-AS1, ENSG00000251682, BDP1, ENSG00000250362, CAST, GIN1, PPIP5K2, LMNB1-DT, LMNB1, ARAP3, ENSG00000289478, SNORD96A, ENSG00000279368, LINC02569, HCG20, NFKBIL1,
ATP6V1G2, ATP6V1G2-DDX39B, ABHD16A, ITPR3, ARMC12, ENSG00000232909, ENSG00000204110, PHF3, LOC124901508, TUBE1, FAM229B, VNN1, VNN3P, MAP3K5, IFNGR1, HIVEP2, LOC100131041, ULBP1, ADAP1, SNHG15, BNIP3P11, STEAP4, TMEM168, CREB3L2, LUC7L2,
ENSG00000288997, ENSG00000289470, ENSG00000291048, ENSG00000248538, VPS37A, CNOT7, ENSG00000254064, DCTN6, DCTN6-DT, PIP4P2, AC084346.1, ZNF706, ATAD2, HAUS6, RNU4ATAC11P, TRMT10B, FGD3, ENSG00000289285, SLC25A25, SET, TBC1D13, CA5BP1, CASK, SNX12, ZMAT1,
MORF4L2, ENSG00000231154, ISG15, HES4, GALE, RPS6KA1, SLC9A1, ATP5IF1, B4GALT2, GPBP1L1, TMEM69, NSUN4, TUT4, ENSG00000237352, USP1, PDE4B, DIRAS3, ARL5AP3, RPL10AP4, LMO4, AC118469.2, AL445928.2, AHCYL1, ENSG00000198857, MCL1,
LOC107985203, S100A8, PEX19, PRDX6, AL162431.1, ENSG00000237379, RAB7B, ENSG00000227925, AL513314.1, SLC35F3, DRC8, TET1, PANK1, ENSG00000278752, OLMALINC, ENSG00000289301, PTPRE, SLC67A1, AC124276.1, LPXN, TTC9C, HNRNPUL2, HNRNPUL2-BSCL2, POLD3, ALG8,
KCTD21-AS1, ENSG00000289383, ATP5MG, ENSG00000285827, DRC12, WNK1, MGST1, SLC38A2, SLC38A2-AS1, CTDSP2, GLIPR1, VPS29, ENSG00000247373, SLC7A1, BRCA2, ZAR1L, AL138963.1, CCNB1IP1, RNASE4, PRMT5, PRMT5-DT, CIDEB, ENSG00000287481, ENSG00000151327, SOS2,
SGPP1, FNTB, MIR4706, GOLGA5, ENSG00000262728, ARHGAP11A-SCG5, OIP5, NUSAP1, DTWD1, FAM227B, C15orf61, IQCH-AS1, ADPGK-AS1, FANCI, CHD2, MIR548H2, CEP20, ENSG00000261416, AC009088.1, AKTIP, USP43, AC118755.2, ENSG00000266356, RPL23A, PLEKHM1,
PECAM1, ENSG00000266858, KCTD2, ATP5PD, SMIM5, WBP2, QTGAL, ENOSF1, ZBTB14, MIR320C1, CNDP2, ARHGAP45, GADD45B, SGTA, LRG1, ENSG00000267385, MYDGF, KEAP1, ILF3-DT, DNM2, MIR638, DNASE2, ENSG00000267598, CEBPG, FFAR2,
ENSG00000267786, AC011462.2, ENSG00000278999, ZNF114, ENSG00000268186, LAIR1, LILRA2, PPP6R1, HSPBP1, BRSK1, ABHD1, SLC4A1AP, DPY30, ENSG00000288937, RTN4, ENSG00000230595, ENSG00000172974, AC073263.2, STAT1, CASP8, TMX4, ENSG00000289895, ZNF217, CASS4, IFNGR2,
ENSG00000289445, ITGB2, ADA2, OSM, RNU6-1128P, ENSG00000287236, ENSG00000235513, PARVG, ENSG00000273272, ENSG00000289947, KLHDC7B-DT, MKRN2, AC090948.2, BSN, BSN-DT, ACOX2, PTPRG, ALCAM, QTRT2, CCDC191, TPRA1, PIK3CB, FNDC3B, MIR28, AC117469.1,
FGFRL1, RHOH, AC095057.2, TMEM33, ENSG00000249771, ERVMER34-1, LOC107986281, AFF1, ENSG00000284968, C4orf36, ADH5, LOC100507053, LINC02945, FAM241A, CAMK2D, ENSG00000250938, AC112236.2, RPS3A, TMEM154, RAPGEF2, LINC02363, MIR3945HG, MYO10, FYB1, ENSG00000251131,
NIM1K, TMEM267, AC114956.3, ENSG00000289056, GPX8, CERT1, ENSG00000288740, MCTP1, ENSG00000280104, LARS1, AC010251.1, SYNPO, HMMR, NUDCD2, LINC01366, RNF44, DOK3, ENSG00000250999, FLOT1, ENSG00000272273, ILRUN, TREML2, SLC35A1, ASCC3, ENSG00000260000,
ENSG00000272476, ZBTB24, SGK1, ENSG00000229017, PEX3, AL138916.2, IPCEF1, MRPL18, TCP1, PSMB1, SNX10, GGCT, MRPS24, GRB10, RSBN1L, CSPP1, RNA5SP269, ZBTB10, OSGIN2, RNU6-925P, AC068189.1, HAS2-AS1, FOCAD, PTENP1, PTENP1-AS,
UBAP1, CT70, RPL31P43, RNU6-1013P, POLE3, C9orf43, GSN, AL513122.2, IL3RA, ENSG00000238123, PGK1, RPL37P9, SPEN, ENSG00000227959, CDC42, TEX46, TAF12, NFIA-AS1, BCAR3, CLCC1, CFAP276, AMIGO1, RPS27AP6, S100A12, IFI16,
COLGALT2, NIBAN1, PTGS2, ENSG00000273129, DENND1B, RNU5A-8P, RPL23AP18, DEGS1, MRPL55, LINC01132, ENSG00000229291, LGALS8, ENSG00000224727, IPMK, AC022387.2, SUPV3L1, ENSG00000232342, LRMDA, AC010997.2, RNA5SP321, ENTPD1-AS1, FRAT1, CARS1, AC108448.3, IRAG1-AS1,
CTR9, USP47, AC110058.1, ALKBH3-AS1, AC087521.3, NR1H3, CELF1, AGBL2, MS4A3, WDR74, ATL3, KDM2A, SSH3, ARHGEF17, SMCO4, ENSG00000271600, CASP1, PHLDB1, USP2-AS1, SIAE, AC005906.2, CLEC12A, AC012150.1, ZNF641, AC090115.1,
TMBIM6, MMP19, INHBE, AC083809.1, ZC3H11D, SOCS2, SOCS2-AS1, TTC41P, ACACB, HCAR2, RAN, N4BP2L1, EBPL, MYCBP2, LOC127898562, AL354811.2, ERCC5, LIG4, ABHD13, ENSG00000259171, HAUS4, MIR4707, MIS18BP1, MAP4K5, ATL1,
PSMA3-AS1, ARID4A, AKAP5, AC004817.3, LINC02352, GCHFR, RPAP1, TIPE3, ENSG00000245750, AC079322.1, CSK, ENSG00000258476, ENSG00000259205, LOC102723335, LINC00254, ENSG00000289722, PPL, TXNDC11, LYRM1, DCUN1D3, ERI2, MMP2, CES1, MT1F, ENSG00000289932,
SNORD118, EVPLL, CCR7, ENSG00000253102, ANKRD40, ENSG00000256826, LOC124900398, PSMD12, NOL11, MIF4GD, MIF4GD-DT, SLC25A19, ENSG00000267376, SNHG16, AC015802.4, SEPTIN9, USP36, SLC16A3, ENSG00000288807, AP001496.1, CFD, REEP6, PCSK4, TCF3, MKNK2,
AC011498.3, C3, TRIP10, KLF2-DT, FCHO1, ZNF14, PLAUR, APOC2, MIR3191, NLRP12, ZSCAN18, AC068286.1, BIRC6-AS2, RNU6-939P, SLC8A1, LOC101929667, AC007881.2, STAMBP, ENSG00000231822, LIMS1, IL1B, NIFK, CD302, AC009961.4, RPL9P14,
PNKD, ENSG00000279964, MKKS, ACSS2, TRPC4AP, OSER1, ENSG00000231265, ENSG00000176659, ITGB2-AS1, RPS19BP1, RPL4P6, JAGN1, ENSG00000288926, VILL, AC092053.6, PDHA1P1, EAF2, IQCB1, CSTA, ATP2C1, NCK1, PLD1, BCL6, ENSG00000289331, ENSG00000290021,
ATP5MGP3, RBPJ, ENSG00000249019, ENSG00000289379, DYNLL1P6, SYNPO2, HMGB2, ENSG00000288728, C5orf22, SEC24A, EIF4EBP3, ENSG00000277568, MIR378A, AC091979.2, RNF145, AC134043.2, BTNL8, CMAHP, WHR1, DXO, SRSF3, ZFAND3, ENSG00000229862, SLC22A16, TRAF3IP2,
FYN, FAM184A, AKAP7, ENPP3, ENSG00000236703, PDE7B-AS1, ENSG00000234147, PLAGL1, ADGB, ENSG00000261420, ENSG00000280057, RPA3, AC005162.2, AC027644.3, LAMTOR4, ENSG00000288976, TRIM56, AC005096.1, ENSG00000180019, TFEC, AC008264.2, FMC1, FMC1-LUC7L2, ENSG00000239944, ENTPD4,
ENSG00000253390, STAR, AC009630.2, FNTA, TRIQK, LINC02845, UBR5, CSMD3, AC055788.1, GSDMC, MIR5194, DOCK8, AL158832.1, IFT74, IFT74-AS1, LOC730098, AL162231.2, ENSG00000261215, KIF27, ZNF189, ENSG00000232896, P2RY8, CLCN4, KLHL15, PHF8,
RRAGB, JPX, ENSG00000274430, ENSG00000276784, OCRL, AL139246.4, C1orf174, LINC01134, LOC124900441, PIK3CD-AS1, LOC107985101, LOC105376805, STPG1, UBXN11, HMGN2, SMPDL3B, ENSG00000228589, SNORA73B, LAPTM5, LINC01144, PRDX1, MAST2, NFIA, RPSAP65, ROR1-AS1,
PALMD, ENSG00000251484, LOC105378895, BCAS2, RNVU1-21, MIR5087, RPL6P31, PRPF3, ENSA, GBA1, FCGR2A, ATF6, ATF6-DT, RGS2-AS1, RABIF, IL10, SMYD2, H3-4, TMEM78, AGT, SPRTN, LINC01354, OPN3, CHML, AL133390.1,
NLRP3, USP6NL, AL513128.3, ENSG00000236894, ENSG00000289412, SNORD3J, ENSG00000289299, REEP3, GLUD1, FRA10AC1, ENTPD1, GSTO1, ATE1, IFITM2, ENSG00000288681, CTSD, ENSG00000230834, COX6CP5, DENND2B, RCN1, EHF, FADS1, MSANTD4, TEX12, MIR200CHG,
SLC2A14, ENSG00000290484, GABARAPL1, BCAT1, ENSG00000255921, FAR2, ETFBKMT, GPR84, ITGA7, AC138123.1, NUDT4, TXNRD1-AS1, ALDH1L2, CORO1C, ENSG00000278993, RAD9B, MLXIP, OGFOD2, ABCB9, ENSG00000256028, PARP4, RPL21, ENSG00000234772, ENSG00000275294, LINC00572,
ENSG00000215483, ELF1, DNAJC3-DT, CTSG, ENSG00000258387, RN7SL2, AL627171.1, ENSG00000282885, ENSG00000180189, PALS1, FCF1, AREL1, ENSG00000289340, FOXN3, TTC7B-AS2, ENSG00000258404, TNFAIP2, ENSG00000289917, AFG2B, SPPL2A, ENSG00000279683, LOC105370906, ENSG00000259699, TICRR, GDPGP1,
CIB1, ENSG00000284626, MEFV, APOLTP, IL21R, AC116348.3, RNU1-123P, ENSG00000260860, MON1B, SPNS3, ASGR2, PSMB3, TMUB2, ARHGAP27, TTYH2, MGC16275, RHBDF2, AC132938.2, ENSG00000267101, C18orf32, AC100778.3, MIR1539, ZNF407, ELANE, MYO1F,
ZNF181, AC020910.5, ENSG00000221857, FXYD1, ENSG00000279619, FFAR1, SDHAF1, HNRNPUL1, TMEM91, SLC1A5, DBP, SEC1P, ENSG00000267990, GREB1, SPRED2, PLEK, ENSG00000203395, APLF, ENSG00000275381, ANKRD53, TET3, AC073046.1, MOGS, AC005041.5, SH2D6,
ARID5A, UNC50, COA5, RPS6P3, PAX8, INHBB, GYPC, CCNT2, ENSG00000224043, R3HDM1, ZRANB3, DARS1-AS1, GPD2, AC008063.2, GALNT3, AC009495.3, PDK1, ENSG00000225205, ITPRID2, AC008269.1, ENSG00000235351, SIRPB1, ENSG00000260861, LOC128706666, LBP,
RN7SL615P, BTF3P6, PPM1F, RNF185, MIR3928, ENSG00000236054, MRTFA, MIR1281, RPS25P10, SACM1L, ENSG00000230530, TEX264, LOC124906237, DNASE1L3, NXPE3, FSTL1, SLC15A2, RPN1, MRPL3, LOC105374114, U2SURP, U2SURP-AS1, SEC62, FHL1P1, SKIL,
AC061708.1, TNFSF10, ENSG00000224611, LOC105374308, AC128709.3, SLC2A9, COQ2, TRMT10A, TET2, ANK2, FHIP1A, AC106865.2, ENSG00000289139, ENSG00000289197, SUB1, NADK2, AC008964.1, POLK, GRAMD2B, SLC23A1, PCDH12, GM2A, FAXDC2, ENSG00000223908, LOC102546299,
ATP6V0E1, MIR4645, TRIM38, DDX39B, SNORD84, AGER, RAB44, ENSG00000217404, LOC102723690, STX11, STXBP5-AS1, Z97205.1, HOXA5, NT5C3A, AOAH, H2AZ2, RNU6-313P, KCTD7, ENSG00000284461, IFRD1, MEST, CALD1, ENSG00000214106, RNF32-AS1, DEFB1,
SLC7A2, CSGALNACT1, ENSG00000253125, PNOC, AC021678.2, EIF4EBP1, TM2D2, ADAM9, AC090739.1, LYN, RPS20, SNORD54, ENSG00000253603, AC091563.1, LOC124902027, ST3GAL1, ENSG00000261220, RHPN1, RHPN1-AS1, CD274, ENSG00000284471, ENSG00000232486, ASTN2-AS1, AL592164.2, NXT2,
ENSG00000237025, KCNAB2, ENSG00000270330, ENO1, ENO1-AS1, ENSG00000226166, EMC1-AS1, LINC00339, LINC01635, ENSG00000289694, SESN2, AL360012.1, RNU11, AL136115.2, OSCP1, TESK2, ENSG00000288208, EPS15, C1orf141, LOC105378842, BRDT, GFI1, MIR760, AL049796.1, NTNG1,
VAV3, LAMTOR5-AS1, CAPZA1, ENSG00000187481, PDZK1, ANP32E, LOC112268239, TIPE2, HAX1, TDRD10, SHE, FLAD1, OR10AA1P, ENSG00000259788, ENSG00000289466, GYG2P2, LOC124900428, DTL, INTS7, LINC02817, LOC101927143, RNA5SP298, AL596094.1, ZNF438, LIPN,
KIF20B, AL157400.3, FFAR4, C11orf42, LINC02683, CALCP, ZFP91, ENSG00000255073, ESRRA, PRDX5, LINC02761, TENM4-AS1, ME3, ENSG00000288789, ENSG00000288255, CRYAB, BUD13, BUD13-DT, ENSG00000254621, PRDM10, PRDM10-DT, RN7SL778P, AC125494.1, CD163, NECAP1,
ENSG00000279865, FAM234B, ENSG00000250166, STK38L, ENSG00000289229, AVIL, DUSP6, AC010201.3, ENSG00000257252, SLC25A3, WSB2, KNTC1, HCAR3, CDADC1, ENSG00000288743, AL445647.1, DNAJC3, ENSG00000289010, ADPRHL1, ENSG00000259003, ENSG00000259054, SEC23A-AS1, SEC23A, LOC105370489, AC005280.1,
ENSG00000259717, FMN1, ENSG00000259409, ATP8B4, ENSG00000273674, RFX7, LIPC, RPL21P14, LINC01169, MYO9A, SENP8, ISL2, ENSG00000225193, PRC1-AS1, NR2F2-AS1, TFAP4, PRM2, DCTPP1, AC027688.2, RNU6-1110P, NOL3, MATCAP1, ATXN1L, IST1, HP,
ENSG00000279591, MLKL, ENSG00000279907, RAP1GAP2, TNFSF13, AC016876.3, LINC02093, ZSWIM7, UBB, NF1, ENSG00000265118, LNCMB1, SLFN12L, CCL5, CCL3L3, ASB16-AS1, GFAP, PYCR1, YES1, DLGAP1-AS3, ENSG00000279811, AZU1, AC005379.1, EEF2, LONP1,
FUT3, STXBP2, ICAM4, ENSG00000237273, ZNF429, AC123912.2, LSM14A, ENSG00000288731, ENSG00000289246, ENSG00000187534, PLD3, ENSG00000255730, C5AR2, ZNF888, ENSG00000269646, TARM1, U91324.1, ENSG00000235497, ENSG00000289727, ENSG00000252804, POLE4, MGAT4A, ENSG00000238029, RFX8, AC017002.6,
MTND6P10, MTCYBP10, QTMAN, BAZ2B-AS1, ENSG00000233934, SLC25A12, MFSD6, SGO2, NOP58, MRPL44, ENSG00000286307, AGXT, ENSG00000289556, AL034548.2, AL078587.2, C20orf203, DPM1, ENSG00000273812, ENSG00000289634, OGFR, OGFR-AS1, LOC105372738, ADAMTS5, KCNE1, C21orf58,
CECR2, ENSG00000287146, RPL8P5, ENSG00000224086, IGLVV-66, ENSG00000228620, ENSG00000286144, EP300, RANGAP1, ANKRD28, RN7SL296P, LOC124906232, LARS2, IMPDH2, AC137630.3, MON1A, CACNA1D, DENND6A, DENND6A-DT, AC137936.1, ENSG00000283511, NIT2, NFKBIZ, ENSG00000283669, ZBTB20,
TMCC1, PLSCR1, TM4SF4, ENSG00000271711, SIAH2, ENSG00000289005, EIF5A2, SLC49A3, KLF17P2, ARAP2-AS1, RPL37P14, CXCL8, RASGEF1B, ENSG00000274154, RN7SL681P, ADH4, LINC03140, USP38, AC106895.1, CENPU, PRLR, SMIM15, ENSG00000251279, HEXB, LHFPL2,
XRCC4, TMEM167A, MEF2C, LINC02863, CDKL3, CYSTM1, ZMAT2, MIR145, AL138831.2, ENSG00000288904, ENSG00000291336, H2BC4, HMGN4, SNHG32, PPARD, TREM2, PGC, EFHC1, PAQR8, MIR4282, PRDM1, FYN-DT, AL121970.1, ENSG00000213076, TNRC18,
ENSG00000290091, CRPPA, ENSG00000285592, LINC02981, ENSG00000286478, CREB5, PRR15, ENSG00000223813, ELMO1, TRGJP2, TRGJP1, ZMIZ2, IKZF1, TMEM243, WASL, WASL-DT, LOC729998, TAS2R40, AC073342.2, ZNF767P, ASAH1, RBPMS, RBPMS-AS1, STAU2-AS1, ENSG00000254182,
ANKRD46, ENSG00000254644, SNTB1, ENSG00000272502, SACK1A, ENSG00000253258, ZFAT-AS1, ENSG00000276140, ENSG00000277732, CCDC171, NDUFB6, ENSG00000230729, TOMM5, SECISBP2, SYK, DELEC1, PHF19, ENSG00000289000, PLCXD1, CSF2RA, PRDX4, ENSG00000288856, LOC791091, OTUD5, ENSG00000288908,
MIR223HG, UPRT, ABCB7, VBP1, CCNL2, RNU6-514P, RNU6-135P, RCAN3, MTF1, FOXJ3, IPO13, ENSG00000288573, ENSG00000181227, SPATA1, GNG5, CTBS, ENSG00000284882, C1orf162, NRAS, RNVU1-4, ENSG00000253047, LYSMD1, ATP1B1, SRP14P4, ENSG00000213060,
AL353708.1, ENSG00000289573, ENSG00000289099, EDEM3, ENSG00000223847, RAB29, AC119673.1, LINC00467, ENSG00000287033, SEPTIN7P13, ITPKB-IT1, CHRM3-AS2, ZNF695, ENSG00000291045, ENSG00000232807, SEPHS1, ENSG00000289585, ENSG00000278650, ENSG00000284951, SLC16A9, ENSG00000279406, DDIT4-AS1, ACTA2, NT5C2, ENSG00000288757,
LDHA, ANO3, FAM180B, LINC02739, ENSG00000255139, FADS2, RNU6-118P, MIR4696, ENSG00000276179, EED, ANGPTL5, KBTBD3, AASDHPPT, LNC-RHL1, DDX6, AP004609.3, NINJ2, RN7SL69P, ING4, APOLD1, PCED1B-AS1, AC008121.2, TSFM, AC078814.1, IRAK3,
CPSF6, METTL25, CCDC59, RNU4-41P, GIT2, RSRC2, RPL22P19, ENSG00000289302, ALOX5AP, CPB2, DHRS12, ENSG00000231856, ENSG00000236277, UBAC2-AS1, ENSG00000252550, AL157762.1, LDHBP1, RNASE3, SLC7A7, SCFD1, MBIP, AL132857.1, AL139316.1, RPL12P7, ENSG00000258740,
JDP2, ENSG00000259319, SNW1, SLIRP-OT1, AL049839.3, MIR345, LINC00239, ENSG00000259269, ZNF106, SNAP23, TRIM69, AC023906.3, LINC00926, ENSG00000289948, MAP2K1, RNU6-1, SKOR1-AS1, ENSG00000259215, FBXO22, AC106028.2, AC106028.4, NR2F2, PARN, ENSG00000261759, CDIPT,
AC120114.2, CDIPTOSP, ENSG00000280211, ARMC5, AC026471.1, AC074050.2, CLUHP3, CAPNS2, CNOT1, ENSG00000261226, ENSG00000197912, RPL13, SPICP3, GUCY2D, ENSG00000279174, EVI2B, ODAD4, AC126544.2, AC004477.2, TLK2, TANC2, AC005972.3, AC007448.5, CPSF4L, CBX4,
TUBB6, ENSG00000267239, RPRD1A, PMAIP1, VPS4B, CYB5A, AC090398.2, ENSG00000264116, ENSG00000279433, RFX2-AS1, ARHGEF18, P2RY11, TECR, DNAJB1, MIR639, ADGRE3, NAXEP2, ENSG00000269588, AC243960.3, ENSG00000289298, RNU4-60P, RNU6-611P, FOSB, RSPH6A, NR1H2,
C19orf48P, ZNF547, TRAPPC2B, ENSG00000268133, RPS5, MIR4754, AC007463.1, AC012065.1, NDUFAF7, CEBPZ, AC007100.1, ARHGAP25, VAMP5, KDM3A, CHST10, ENSG00000235319, LINC01826, IWS1, KYNU, ARHGAP15, TNFAIP6, LOC105373742, ENSG00000229647, CPS1-IT1, TUBA4A,
LINC01907, RNU6-917P, ENSG00000289955, LINC01433, AL133396.2, KAT14, CST7, TOP1, RNU6-563P, RNU6-919P, RNF114, MOCS3, ENSG00000241721, ENSG00000236527, GABPA, MRAP, ENSG00000223799, IL10RB, SETD4, ENSG00000236677, ENSG00000227702, PDXK, MICAL3, ENSG00000235617, TXNRD2,
LOC107985532, MIR301B, APOBEC3A, PRR5, PRR5-ARHGAP8, AC091493.1, ZDHHC3, LRRC2, SPINK8, ENSG00000280422, LOC124906379, COL8A1, ZBTB11, ZBTB11-AS1, NAA50, ENSG00000288662, LINC02016, ENSG00000289351, PCCB, XRN1, PLOD2, LOC124909446, ENSG00000290079, ECT2, BCL6-AS1,
OPA1, EEF1A1P23, RNU6-910P, NCBP2, RNF4, FAM86EP, ENSG00000253917, STX18, STX18-AS1, KIAA0232, CCDC149, SMIM20, LINC02265, AC034139.1, WDFY3, WDFY3-AS2, ENSG00000248740, CCNA2, ENSG00000289314, TMEM131L, PLRG1, ENSG00000213434, ACSL1, ENSG00000271980, MARCHF6
